# musculature system

Organism: Danio rerio
Source: Alliance of Genome Resources curated wild-type expression
Aspect: zebrafish anatomy
Further genes annotated only to more specific terms: 2288

Anatomical system consisting of the cardiac, skeletal and smooth muscles.

Genes expressed here (254):
- nln: (Pharyngula:Prim-15, RNA in situ); (Pharyngula:Prim-25, RNA in situ)
- tgfbr2b (transforming growth factor beta receptor 2b): (Hatching:Long-pec, RNA in situ); (Pharyngula:Prim-25, RNA in situ); 2 more
- cygb1: (Adult, RT-PCR) PMID:16799861; (Adult, RT-PCR) PMID:16199220
- dnmt3bb.3: (Adult, RT-PCR) PMID:16236173
- uacab: (Pharyngula:Prim-25, RNA in situ); (Pharyngula:Prim-15, RNA in situ); 3 more
- mybpha (myosin binding protein Ha): (Larval:Day 5, RNA in situ)
- scn1ba: (Adult, RT-PCR) PMID:17623065
- mctp2b: (Pharyngula:Prim-5, RNA in situ) PMID:32001375
- epas1b: (Adult, RT-PCR) PMID:16997637
- efemp2b: (Pharyngula:Prim-15, RNA in situ); (Pharyngula:Prim-25, RNA in situ)
- st8sia4: (Adult, RT-PCR) PMID:17462622
- ldb3b: (Larval:Day 5, RNA in situ); (Larval:Protruding-mouth, RNA in situ); 2 more
- anxa11a: (Pharyngula:Prim-15, RNA in situ); (Pharyngula:Prim-25, RNA in situ); 2 more
- arhgap1: (Larval:Protruding-mouth, RNA in situ)
- dnmt3bb.2: (Adult, RT-PCR) PMID:16236173
- mafbb: (Pharyngula:Prim-15, RNA in situ); (Pharyngula:Prim-25, RNA in situ)
- ckma: (Hatching:Long-pec, RNA in situ); (Pharyngula:High-pec, RNA in situ)
- pvalb7: (Larval:Day 5, RNA in situ); (Pharyngula:Prim-15, RNA in situ); 1 more
- asb2b: (Pharyngula:High-pec, RNA in situ); (Hatching:Long-pec, RNA in situ)
- myhz2: (Pharyngula:High-pec, RNA in situ); (Hatching:Long-pec, RNA in situ)
- m17: (Adult, RT-PCR) PMID:17307004
- mctp1a: (Pharyngula:Prim-5, RNA in situ) PMID:32001375
- sb:cb234: (Pharyngula:Prim-15, RNA in situ); (Pharyngula:Prim-25, RNA in situ)
- qkia: (Hatching:Long-pec, RNA in situ); (Pharyngula:High-pec, RNA in situ)
- tnnt2c: (Hatching:Long-pec, RNA in situ); (Pharyngula:High-pec, RNA in situ); 2 more
- lgals2a: (Adult, RT-PCR) PMID:14693912
- glula: (Pharyngula:Prim-25, RNA in situ); (Pharyngula:Prim-15, RNA in situ)
- mt-atp8: (Pharyngula:High-pec, RNA in situ); (Hatching:Long-pec, RNA in situ)
- myl1: (Larval:Day 5, RNA in situ); (Pharyngula:High-pec, RNA in situ); 2 more
- sgca: (Hatching:Long-pec, RNA in situ); (Pharyngula:High-pec, RNA in situ)
- cavin4b: (Pharyngula:Prim-15, RNA in situ); (Hatching:Long-pec, RNA in situ); 2 more
- raraa: (Larval:Protruding-mouth, RNA in situ); (Larval:Day 5, RNA in situ)
- bmp15 (bone morphogenetic protein 15): (Adult, RT-PCR) PMID:16210364
- vipr1b: (Adult, RT-PCR) PMID:15713535
- cryabb: (Adult, RT-PCR) PMID:16420472
- anxa11b: (Pharyngula:Prim-15, RNA in situ); (Pharyngula:Prim-25, RNA in situ)
- slc9a8: (Adult, RT-PCR) PMID:17913841
- hsp70.1: (Adult, RT-PCR) PMID:15984772; (Adult, RT-PCR) PMID:16799861
- tnnc1b: (Pharyngula:Prim-15, RNA in situ); (Hatching:Long-pec, RNA in situ); 3 more
- fn1b: (Adult, RT-PCR) PMID:15749003
- lhb: (Adult, RT-PCR) PMID:15728795
- hspb1: (Pharyngula:Prim-15, RNA in situ); (Pharyngula:High-pec, RNA in situ); 3 more
- fstb (follistatin b): (Adult, RT-PCR) PMID:18074148
- atp1b1a: (Hatching:Long-pec, RNA in situ); (Pharyngula:High-pec, RNA in situ)
- lrrc17: (Pharyngula:Prim-15, RNA in situ); (Pharyngula:Prim-25, RNA in situ)
- rapsn: (Pharyngula:High-pec, RNA in situ); (Hatching:Long-pec, RNA in situ)
- ell2: (Pharyngula:Prim-15, RNA in situ); (Pharyngula:Prim-25, RNA in situ)
- st8sia2: (Adult, RT-PCR) PMID:17462622
- tnni2a.4: (Larval:Day 5, RNA in situ)
- got2b: (Pharyngula:Prim-25, RNA in situ); (Larval:Day 5, RNA in situ); 1 more
- mia3: (Larval:Day 5, RNA in situ); (Pharyngula:High-pec, RNA in situ); 1 more
- jph2 (junctophilin 2): (Pharyngula:Prim-15, RNA in situ); (Pharyngula:Prim-25, RNA in situ); 2 more
- smyd1a: (Pharyngula:Prim-25, RNA in situ); (Hatching:Long-pec, RNA in situ); 2 more
- crabp2a: (Pharyngula:High-pec, RNA in situ); (Hatching:Long-pec, RNA in situ); 3 more
- crabp1b: (Adult, RT-PCR) PMID:16008556
- myf5: (Pharyngula:Prim-15, RNA in situ); (Hatching:Long-pec, RNA in situ); 3 more
- ckmb: (Pharyngula:High-pec, RNA in situ); (Hatching:Long-pec, RNA in situ); 1 more
- slc25a3b: (Larval:Day 5, RNA in situ); (Larval:Protruding-mouth, RNA in situ)
- pvalb1: (Larval:Day 5, RNA in situ)
- tecrb: (Pharyngula:Prim-25, RNA in situ); (Pharyngula:Prim-15, RNA in situ)
- tpm2: (Pharyngula:High-pec, RNA in situ); (Pharyngula:Prim-15, RNA in situ); 2 more
- card19: (Pharyngula:Prim-15, RNA in situ); (Pharyngula:Prim-25, RNA in situ); 3 more
- baxa: (Adult, RT-PCR) PMID:16799861; (Adult, RT-PCR) PMID:15984772
- bcam: (Hatching:Long-pec, RNA in situ); (Pharyngula:High-pec, RNA in situ)
- gatm: (Pharyngula:Prim-15, RNA in situ); (Pharyngula:Prim-25, RNA in situ)
- sfrp2: (Pharyngula:Prim-15, RNA in situ); (Pharyngula:Prim-25, RNA in situ)
- comp: (Hatching:Long-pec, RNA in situ); (Pharyngula:High-pec, RNA in situ)
- thbs4b: (Pharyngula:Prim-15, RNA in situ); (Pharyngula:High-pec, RNA in situ); 2 more
- col9a2: (Larval:Day 5, RNA in situ)
- ckmt2b: (Larval:Day 5, RNA in situ)
- col7a1l: (Pharyngula:Prim-25, RNA in situ); (Pharyngula:Prim-15, RNA in situ)
- igf2a: (Adult, RT-PCR) PMID:11956169
- mt-co1: (Adult, RT-PCR) PMID:15984772; (Adult, RT-PCR) PMID:16799861
- coxfa4b: (Pharyngula:Prim-15, RNA in situ); (Pharyngula:High-pec, RNA in situ); 2 more
- spata2: (Adult, RT-PCR) PMID:17486545
- atp5mc3b (ATP synthase membrane subunit c locus 3b): (Pharyngula:Prim-25, RNA in situ); (Pharyngula:High-pec, RNA in situ); 2 more
- tpm3: (Larval:Protruding-mouth, RNA in situ); (Hatching:Long-pec, RNA in situ)
- fsta: (Adult, RT-PCR) PMID:18074148
- cdk5 (cyclin dependent kinase 5): (Pharyngula:Prim-5, RNA in situ) PMID:17178437
- sox9a (SRY-box transcription factor 9a): (Adult, RT-PCR) PMID:15818483
- vdac2: (Larval:Protruding-mouth, RNA in situ); (Hatching:Long-pec, RNA in situ)
- acta2: (Larval:Day 5, RNA in situ)
- ntd5: (Pharyngula:Prim-25, RNA in situ); (Pharyngula:Prim-15, RNA in situ)
- wnt11f2: (Pharyngula:Prim-15, RNA in situ); (Pharyngula:Prim-25, RNA in situ)
- angptl1a (angiopoietin like 1a): (Adult, RT-PCR) PMID:15939380
- jam2b: (Pharyngula:High-pec, RNA in situ); (Pharyngula:Prim-15, RNA in situ); 2 more
- ppp1r13ba: (Pharyngula:Prim-25, RNA in situ); (Pharyngula:High-pec, RNA in situ); 2 more
- nr5a1b: (Adult, RT-PCR) PMID:15725073
- angptl2b: (Adult, RT-PCR) PMID:15939380
- mylpfb: (Hatching:Long-pec, RNA in situ); (Pharyngula:High-pec, RNA in situ); 3 more
- kars1: (Pharyngula:High-pec, RNA in situ); (Pharyngula:Prim-25, RNA in situ); 2 more
- trim63a: (Pharyngula:High-pec, RNA in situ); (Hatching:Long-pec, RNA in situ)
- myo18b: (Larval:Protruding-mouth, RNA in situ) PMID:28104788
- igf1ra: (Adult, RT-PCR) PMID:11956169
- sb:cb215: (Pharyngula:High-pec, RNA in situ); (Hatching:Long-pec, RNA in situ)
- adra2db: (Adult, RT-PCR) PMID:16000146
- sucla2: (Hatching:Long-pec, RNA in situ); (Pharyngula:High-pec, RNA in situ)
- sod2: (Adult, RT-PCR) PMID:15984772; (Adult, RT-PCR) PMID:16799861
- pfkma: (Hatching:Long-pec, RNA in situ); (Pharyngula:High-pec, RNA in situ); 1 more
- chrna1: (Larval:Protruding-mouth, RNA in situ) PMID:16245342
- bdnf: (Adult, RT-PCR) PMID:15153250
- myog: (Hatching:Long-pec, RNA in situ); (Pharyngula:High-pec, RNA in situ)
- casz1: (Hatching:Long-pec, RNA in situ); (Pharyngula:High-pec, RNA in situ)
- aldoaa: (Pharyngula:Prim-25, RNA in situ); (Pharyngula:Prim-15, RNA in situ)
- ehd1b (EH domain containing 1b): (Hatching:Long-pec, RNA in situ); (Pharyngula:High-pec, RNA in situ)
- pvalb4: (Larval:Day 5, RNA in situ)
- pkz: (Adult, RT-PCR) PMID:15659550
- itgb6: (Pharyngula:High-pec, RNA in situ); (Hatching:Long-pec, RNA in situ)
- egf: (Adult, RT-PCR) PMID:15115721
- igf1: (Adult, RT-PCR) PMID:11956169
- hoxc6a: (Hatching:Long-pec, RNA in situ); (Pharyngula:High-pec, RNA in situ)
- frem3 (Fras1 related extracellular matrix 3): (Hatching:Long-pec, RNA in situ); (Pharyngula:High-pec, RNA in situ); 2 more
- suclg1: (Hatching:Long-pec, RNA in situ); (Pharyngula:High-pec, RNA in situ)
- ptprk (protein tyrosine phosphatase receptor type K): (Pharyngula:Prim-25, RNA in situ); (Pharyngula:Prim-15, RNA in situ)
- gdf11 (growth differentiation factor 11): (Adult, RT-PCR) PMID:15886039
- tlr3: (Adult, RT-PCR) PMID:14687933
- adra2b: (Adult, RT-PCR) PMID:16000146
- farsb: (Pharyngula:Prim-15, RNA in situ); (Pharyngula:Prim-25, RNA in situ)
- tpm1: (Larval:Day 5, RNA in situ)
- egfra: (Adult, RT-PCR) PMID:15115721
- ppp1r7: (Larval:Protruding-mouth, RNA in situ); (Larval:Day 5, RNA in situ)
- myoz1a (myozenin 1a): (Larval:Day 5, RNA in situ)
- actc1b: (Larval:Protruding-mouth, RNA in situ)
- lgals3b: (Adult, RT-PCR) PMID:14693912
- fat1a: (Adult, RT-PCR) PMID:15749076
- tap2c: (Adult, RT-PCR) PMID:15984772
- mylpfa: (Pharyngula:High-pec, RNA in situ); (Hatching:Long-pec, RNA in situ)
- fhl1a (four and a half LIM domains 1a): (Hatching:Long-pec, RNA in situ); (Pharyngula:Prim-15, RNA in situ); 2 more
- en1a: (Pharyngula:Prim-25, RNA in situ); (Pharyngula:High-pec, RNA in situ); 2 more
- aldoab: (Pharyngula:Prim-25, RNA in situ); (Larval:Day 5, RNA in situ); 3 more
- chd7: (Larval:Protruding-mouth, RNA in situ)
- chrng: (Larval:Protruding-mouth, RNA in situ) PMID:16245342
- im:6894471: (Larval:Day 5, RNA in situ)
- sb:cb552: (Hatching:Long-pec, RNA in situ); (Pharyngula:High-pec, RNA in situ)
- cdh15: (Hatching:Long-pec, RNA in situ); (Pharyngula:High-pec, RNA in situ)
- fhl5: (Larval:Day 5, RNA in situ)
- tnni2a.3 (troponin I type 2a (skeletal, fast), tandem duplicate 3): (Larval:Day 5, RNA in situ)
- homer2: (Pharyngula:Prim-25, RNA in situ); (Pharyngula:Prim-15, RNA in situ)
- pabpc4: (Larval:Protruding-mouth, RNA in situ)
- dlst (dihydrolipoamide S-succinyltransferase): (Hatching:Long-pec, RNA in situ); (Pharyngula:Prim-25, RNA in situ); 2 more
- ccng1: (Pharyngula:Prim-15, RNA in situ); (Hatching:Long-pec, RNA in situ); 2 more
- lgals9l1: (Adult, RT-PCR) PMID:14693912
- chrnd: (Hatching:Long-pec, RNA in situ) PMID:16245342
- pdlim3b: (Hatching:Long-pec, RNA in situ); (Pharyngula:High-pec, RNA in situ)
- zgc:110181: (Larval:Day 5, RNA in situ)
- casq2: (Hatching:Long-pec, RNA in situ); (Pharyngula:High-pec, RNA in situ)
- atp2a1: (Pharyngula:Prim-15, RNA in situ); (Larval:Protruding-mouth, RNA in situ); 5 more
- pvalb2 (parvalbumin 2): (Pharyngula:High-pec, RNA in situ); (Pharyngula:Prim-25, RNA in situ); 2 more
- chrne: (Pharyngula:Prim-5, RNA in situ) PMID:16245342; (Hatching:Long-pec, RNA in situ) PMID:16245342; 5 more
- cntn1a (contactin 1a): (Adult, RT-PCR) PMID:15691716
- flot1b: (Hatching:Long-pec, RNA in situ); (Pharyngula:High-pec, RNA in situ); 2 more
- igf1rb: (Adult, RT-PCR) PMID:11956169
- pgam2: (Pharyngula:High-pec, RNA in situ); (Hatching:Long-pec, RNA in situ)
- prelid3b: (Pharyngula:Prim-15, RNA in situ); (Pharyngula:Prim-25, RNA in situ)
- kcnf1a: (Pharyngula:High-pec, RNA in situ); (Hatching:Long-pec, RNA in situ)
- desma: (Pharyngula:Prim-25, RNA in situ); (Pharyngula:Prim-15, RNA in situ); 2 more
- slc38a7: (Pharyngula:Prim-15, RNA in situ); (Pharyngula:Prim-25, RNA in situ)
- chrnb1l: (Pharyngula:High-pec, RNA in situ) PMID:16245342; (Hatching:Pec-fin, RNA in situ) PMID:16245342; 5 more
- chn1: (Adult, western) PMID:16569702
- twist1a: (Larval:Protruding-mouth, RNA in situ)
- mybpc2b: (Larval:Day 5, RNA in situ); (Pharyngula:High-pec, RNA in situ); 1 more
- sod1: (Adult, RT-PCR) PMID:16799861; (Adult, RT-PCR) PMID:15984772
- tlr8b: (Adult, RT-PCR) PMID:14687933
- unc45b: (Pharyngula:Prim-25, RNA in situ); (Hatching:Long-pec, RNA in situ); 2 more
- bin1b: (Pharyngula:High-pec, RNA in situ); (Hatching:Long-pec, RNA in situ); 2 more
- rad51: (Adult, RT-PCR) PMID:16799861; (Adult, RT-PCR) PMID:15984772
- slc15a2 (solute carrier family 15 member 2): (Adult, RT-PCR) PMID:16317081
- im:7160215: (Pharyngula:High-pec, RNA in situ); (Pharyngula:Prim-15, RNA in situ); 2 more
- gapdh: (Adult, RT-PCR) PMID:16210364
- tp53: (Adult, RT-PCR) PMID:16799861; (Adult, RT-PCR) PMID:15984772
- lgals2b: (Adult, RT-PCR) PMID:14693912
- ankrd1b: (Pharyngula:High-pec, RNA in situ); (Pharyngula:Prim-25, RNA in situ); 3 more
- sb:cb134: (Pharyngula:High-pec, RNA in situ); (Hatching:Long-pec, RNA in situ); 2 more
- tmem38a: (Larval:Protruding-mouth, RNA in situ)
- cd151: (Pharyngula:Prim-25, RNA in situ); (Pharyngula:Prim-15, RNA in situ)
- fxr1 (FMR1 autosomal homolog 1): (Pharyngula:High-pec, RNA in situ); (Hatching:Long-pec, RNA in situ)
- wu:fc92b07: (Hatching:Long-pec, RNA in situ); (Pharyngula:Prim-25, RNA in situ); 2 more
- gadd45ba: (Adult, RT-PCR) PMID:16799861; (Adult, RT-PCR) PMID:15984772
- trim109: (Hatching:Long-pec, RNA in situ); (Pharyngula:High-pec, RNA in situ)
- postnb: (Larval:Protruding-mouth, RNA in situ)
- hif1ab: (Adult, RT-PCR) PMID:16997637
- src: (Hatching:Long-pec, RNA in situ); (Pharyngula:High-pec, RNA in situ)
- scn4aa: (Adult, RT-PCR) PMID:16303569
- cluha: (Pharyngula:Prim-15, RNA in situ); (Pharyngula:Prim-25, RNA in situ); 2 more
- myom1a: (Pharyngula:High-pec, RNA in situ); (Hatching:Long-pec, RNA in situ)
- ttn.1: (Pharyngula:High-pec, RNA in situ); (Larval:Day 5, RNA in situ); 1 more
- hoxc6b (homeobox C6b): (Pharyngula:High-pec, RNA in situ); (Hatching:Long-pec, RNA in situ)
- lemd1: (Hatching:Long-pec, RNA in situ); (Pharyngula:High-pec, RNA in situ)
- mctp1b: (Pharyngula:Prim-5, RNA in situ) PMID:32001375
- neb: (Pharyngula:High-pec, RNA in situ); (Hatching:Long-pec, RNA in situ)
- acta1a: (Larval:Day 5, RNA in situ); (Pharyngula:Prim-25, RNA in situ); 1 more
- colec12: (Pharyngula:Prim-15, RNA in situ); (Pharyngula:Prim-25, RNA in situ)
- sb:cb247: (Pharyngula:Prim-25, RNA in situ); (Pharyngula:Prim-15, RNA in situ)
- cygb2: (Adult, RT-PCR) PMID:16199220
- adra2a: (Adult, RT-PCR) PMID:16000146
- gnrh2: (Adult, RT-PCR) PMID:16132106
- cyp26c1: (Adult, RT-PCR) PMID:16455818
- txlnba: (Hatching:Long-pec, RNA in situ); (Pharyngula:High-pec, RNA in situ)
- nop58: (Pharyngula:Prim-25, RNA in situ); (Pharyngula:Prim-15, RNA in situ)
- mstnb: (Adult, RT-PCR) PMID:15886039
- rhoab: (Adult, northern) PMID:16019189
- sars1: (Hatching:Long-pec, RNA in situ); (Pharyngula:High-pec, RNA in situ)
- sb:cb429: (Pharyngula:Prim-15, RNA in situ); (Pharyngula:Prim-25, RNA in situ)
- gadd45bb: (Pharyngula:Prim-25, RNA in situ); (Pharyngula:Prim-15, RNA in situ)
- dnaja (DnaJ heat shock protein family (Hsp40) member A): (Hatching:Long-pec, RNA in situ); (Pharyngula:High-pec, RNA in situ)
- sb:cb631: (Pharyngula:Prim-15, RNA in situ); (Pharyngula:Prim-25, RNA in situ)
- stau1: (Adult, northern) PMID:15567725
- hspd1: (Pharyngula:High-pec, RNA in situ); (Hatching:Long-pec, RNA in situ); 2 more
- scn4ba: (Adult, RT-PCR) PMID:17623065
- socs1a (suppressor of cytokine signaling 1a): (Pharyngula:High-pec, RNA in situ); (Hatching:Long-pec, RNA in situ); 1 more
- grem1b (gremlin 1b): (Hatching:Long-pec, RNA in situ); (Pharyngula:High-pec, RNA in situ)
- aldh2.1: (Adult, western) PMID:15703303
- mctp2a: (Pharyngula:Prim-5, RNA in situ) PMID:32001375
- mybphb: (Pharyngula:Prim-15, RNA in situ); (Hatching:Long-pec, RNA in situ); 2 more
- slc25a4: (Larval:Day 5, RNA in situ)
- cthrc1a: (Pharyngula:High-pec, RNA in situ); (Hatching:Long-pec, RNA in situ)
- jam2a: (Pharyngula:High-pec, RNA in situ); (Hatching:Long-pec, RNA in situ)
- myhz1.1 (myosin, heavy polypeptide 1.1, skeletal muscle): (Hatching:Long-pec, RNA in situ); (Pharyngula:High-pec, RNA in situ); 1 more
- gdf10a: (Pharyngula:Prim-15, RNA in situ); (Pharyngula:Prim-25, RNA in situ)
- eef2k: (Pharyngula:Prim-25, RNA in situ); (Pharyngula:Prim-15, RNA in situ)
- tnnt3a: (Pharyngula:High-pec, RNA in situ); (Hatching:Long-pec, RNA in situ)
- rasl11a: (Pharyngula:Prim-15, RNA in situ); (Pharyngula:Prim-25, RNA in situ)
- mdh1ab: (Pharyngula:High-pec, RNA in situ); (Larval:Day 5, RNA in situ); 1 more
- stt3a: (Pharyngula:Prim-15, RNA in situ); (Pharyngula:Prim-25, RNA in situ)
- cxcl12b (C-X-C motif chemokine ligand 12b): (Pharyngula:Prim-15, RNA in situ); (Pharyngula:Prim-25, RNA in situ)
- tnfb (tumor necrosis factor b (TNF superfamily, member 2)): (Adult, RT-PCR) PMID:15759114
- adra2da: (Adult, RT-PCR) PMID:16000146; (Adult, RNA in situ) PMID:16000146
- slc39a1: (Adult, RT-PCR) PMID:15683366
- plp2b: (Hatching:Long-pec, RNA in situ); (Pharyngula:High-pec, RNA in situ)
- tnnt3b: (Pharyngula:Prim-15, RNA in situ); (Pharyngula:High-pec, RNA in situ); 2 more
- jun: (Adult, RT-PCR) PMID:15984772; (Adult, RT-PCR) PMID:16799861
- adcyap1r1a: (Adult, RT-PCR) PMID:15713535
- mt2: (Adult, RT-PCR) PMID:16799861; (Adult, RT-PCR) PMID:15984772
- pcxb: (Adult, RT-PCR) PMID:15984772; (Adult, RT-PCR) PMID:16799861
- ca7: (Larval:Day 5, RNA in situ)
- klhl41b: (Hatching:Long-pec, RNA in situ); (Pharyngula:High-pec, RNA in situ)
- tap2a: (Adult, RT-PCR) PMID:16799861
- nr5a5: (Adult, RT-PCR) PMID:15725073
- ttn.2: (Pharyngula:High-pec, RNA in situ); (Larval:Day 5, RNA in situ); 1 more
- scn4ab: (Adult, RT-PCR) PMID:16303569
- cnfn: (Pharyngula:Prim-25, RNA in situ); (Pharyngula:Prim-15, RNA in situ)
- tpi1b: (Pharyngula:Prim-15, RNA in situ); (Hatching:Long-pec, RNA in situ); 2 more
- smyhc1: (Larval:Day 5, RNA in situ); (Pharyngula:High-pec, RNA in situ); 4 more
- mmp14a: (Hatching:Long-pec, RNA in situ); (Pharyngula:High-pec, RNA in situ)
- hey1: (Hatching:Long-pec, RNA in situ); (Pharyngula:High-pec, RNA in situ)
- hoxc12b: (Pharyngula:Prim-15, RNA in situ); (Pharyngula:Prim-25, RNA in situ)
- im:6801444: (Larval:Day 5, RNA in situ)
- mibp2 (muscle-specific beta 1 integrin binding protein 2): (Pharyngula:Prim-25, RNA in situ); (Pharyngula:Prim-15, RNA in situ)
- asb5b: (Pharyngula:Prim-15, RNA in situ); (Pharyngula:Prim-25, RNA in situ)
- anos1a: (Pharyngula:Prim-15, RNA in situ); (Pharyngula:Prim-25, RNA in situ)
- dcun1d2a: (Hatching:Long-pec, RNA in situ); (Pharyngula:High-pec, RNA in situ); 2 more
- sb:cb319: (Pharyngula:Prim-25, RNA in situ); (Pharyngula:High-pec, RNA in situ); 2 more
- numbl: (Adult, RT-PCR) PMID:16701985
- mylz3: (Larval:Day 5, RNA in situ); (Larval:Protruding-mouth, RNA in situ); 1 more

Identifier: ZFA:0000548
Parent terms: is a anatomical system
Child terms with annotated genes: fin musculature (614); cephalic musculature (172); trunk musculature (975); enteric musculature (6); muscle (2145)
